Gene list: anterograde axonal transport
Species: Homo sapiens
Database: Harmonizome dataset GO Biological Process Annotations 2025
Link: http://amigo.geneontology.org/amigo/term/GO:0008089
Set type: biological process
Association: gene-biological process associations from curated gene annotations
Measurement: association by literature curation

Genes (38):
- BLOC1S3 (biogenesis of lysosomal organelles complex 1 subunit 3)
- KIF5B (kinesin family member 5B)
- ARL8B (ARF like GTPase 8B)
- KIF1C (kinesin family member 1C)
- KIF3B (kinesin family member 3B)
- AP3M1 (adaptor related protein complex 3 subunit mu 1)
- AP3S1 (adaptor related protein complex 3 subunit sigma 1)
- AP3D1 (adaptor related protein complex 3 subunit delta 1)
- AP3B2 (adaptor related protein complex 3 subunit beta 2)
- AP3S2 (adaptor related protein complex 3 subunit sigma 2)
- KIF1B (kinesin family member 1B)
- SNAPIN (SNAP associated protein)
- TRIM46 (tripartite motif containing 46)
- KIF1A (kinesin family member 1A)
- BLOC1S2 (biogenesis of lysosomal organelles complex 1 subunit 2)
- KIF3A (kinesin family member 3A)
- ARL8A (ARF like GTPase 8A)
- METAP1 (methionyl aminopeptidase 1)
- MAPK8IP3 (mitogen-activated protein kinase 8 interacting protein 3)
- BLOC1S5 (biogenesis of lysosomal organelles complex 1 subunit 5)
- KIF4A (kinesin family member 4A)
- AP3B1 (adaptor related protein complex 3 subunit beta 1)
- SOD1 (superoxide dismutase 1)
- NEFL (neurofilament light chain)
- RAB27B (RAB27B, member RAS oncogene family)
- SPAST (spastin)
- KIF5C (kinesin family member 5C)
- AP3M2 (adaptor related protein complex 3 subunit mu 2)
- KIF5A (kinesin family member 5A)
- RAB21 (RAB21, member RAS oncogene family)
- DTNBP1 (dystrobrevin binding protein 1)
- HSPB1 (heat shock protein family B (small) member 1)
- BLOC1S4 (biogenesis of lysosomal organelles complex 1 subunit 4)
- HAP1 (huntingtin associated protein 1)
- BLOC1S1 (biogenesis of lysosomal organelles complex 1 subunit 1)
- BLOC1S6 (biogenesis of lysosomal organelles complex 1 subunit 6)
- MPP2 (MAGUK p55 scaffold protein 2)
- MGARP (mitochondria localized glutamic acid rich protein)
